Organism: Nakaseomyces glabratus CBS 138
Source: Gene Ontology annotations
Aspect: molecular function
Evidence codes: IEA electronic annotation

Genes annotated directly (1):
- CAGL0M07898g: enables, IEA

Further genes annotated to more specific terms (9):
- CAGL0D02684g
- CAGL0B03641g
- CAGL0I07029g
- CAGL0M02189g
- CAGL0L10626g
- CAGL0D02200g
- CAGL0L05104g
- CAGL0H09438g
- VIK1 (Vik1p)

GO term: tubulin binding
Binding to monomeric or multimeric forms of tubulin, including microtubules.
Identifier: GO:0015631
Parent terms: is a cytoskeletal protein binding
Child terms with annotated genes: microtubule binding (9); beta-tubulin binding (1)
